Organism: Homo sapiens
Source: Harmonizome dataset COMPARTMENTS Curated Protein Localization Evidence Scores
Set type: cellular component
Association: protein-cellular component associations by integrating evidence from manual literature curation
Measurement: association by literature curation

Genes (7):
SMC1A, SMC1B, STAG3, SMC3, RAD21L1, REC8, RAD21

Gene list: meiotic cohesin complex
A cohesin complex that mediates sister chromatid cohesion during meiosis; has a subunit composition distinct from that of the mitotic cohesin complex. (Gene Ontology, GO_0030893)
